Organism: Homo sapiens
Source: DGIdb

Targets (29):
- TP53 (tumor protein p53): DTC
- ERG (ETS transcription factor ERG): DTC
- GLP1R (glucagon like peptide 1 receptor): DTC
- ALOX15 (arachidonate 15-lipoxygenase): DTC
- USP1 (ubiquitin specific peptidase 1): DTC
- MITF (melanocyte inducing transcription factor): DTC
- APEX1 (apurinic/apyrimidinic endodeoxyribonuclease 1): DTC
- RUNX1 (RUNX family transcription factor 1): DTC
- VDR (vitamin D receptor): DTC
- NSD2 (nuclear receptor binding SET domain protein 2): DTC
- WRN (WRN RecQ like helicase): DTC
- POLH (DNA polymerase eta): DTC
- HPGD (15-hydroxyprostaglandin dehydrogenase): DTC
- RECQL (RecQ like helicase): DTC
- NR1H4 (nuclear receptor subfamily 1 group H member 4): DTC
- THRB (thyroid hormone receptor beta): DTC
- FEN1 (flap structure-specific endonuclease 1): DTC
- NFE2L2 (NFE2 like bZIP transcription factor 2): DTC
- POLI (DNA polymerase iota): DTC
- TNF (tumor necrosis factor): DTC
- HSD17B10 (hydroxysteroid 17-beta dehydrogenase 10): DTC
- POLK (DNA polymerase kappa): DTC
- MAPT (microtubule associated protein tau): DTC
- AR (androgen receptor): DTC
- HTT (huntingtin): DTC
- PPARD (peroxisome proliferator activated receptor delta): DTC
- CYP3A4 (cytochrome P450 family 3 subfamily A member 4): DTC
- RXRA (retinoid X receptor alpha): DTC
- CBFB (core-binding factor subunit beta): DTC

Compound: HOMIDIUM BROMIDE
